Compound: octane
Species: Homo sapiens
Database: DSigDB
Evidence: text mining of abstracts

Genes named with it (4):
- CXCR1 (C-X-C motif chemokine receptor 1): PMID 23651077, 21548842, 23477592, 20432414, 22329534, 21537510
- CYP2B6 (cytochrome P450 family 2 subfamily B member 6): PMID 24554642, 21079837, 22410745, 21400620, 20851096, 22803623
- CYP4A11 (cytochrome P450 family 4 subfamily A member 11): PMID 24687750, 22473845, 22410745, 22886684, 22803623
- PHETA1 (PH domain containing endocytic trafficking adaptor 1): PMID 22692819, 23387335, 21565494, 20923657, 21463943, 22579389
